# PD182324

Organism: Homo sapiens
Source: Probes & Drugs

Targets (4):
- RORC (RAR related orphan receptor C): biochemical pActivity 4.8
- IDO1 (indoleamine 2,3-dioxygenase 1): biochemical pActivity 4.61; cellular pActivity 5.4
- ALDH1A1 (aldehyde dehydrogenase 1 family member A1): biochemical pActivity 5.45
- FFP: biochemical pActivity 4.1
